Organism: Homo sapiens
Source: Harmonizome dataset DisGeNET Gene-Phenotype Associations
Set type: phenotype
Association: gene-phenotype associations curated from genetic association studies
Measurement: genetic association by data aggregation from genome-wide association and other genetic association studies

Genes (12):
SLC25A19 POMP ALG1 ALG11 SPR QRICH1 VPS11 DDC SLC18A2 MAGEL2 AFG2A KMT2B

Gene set: Temperature Instability
Disordered thermoregulation characterized by an impaired ability to maintain a balance between heat production and heat loss, with resulting instability of body temperature. (Human Phenotype Ontology, HP_0005968)
Link: https://www.disgenet.org/browser/0/1/0/C1820737
